Gene-disease associations from all sources, text mining included, DisGeNET
Organism: Homo sapiens
Each line gives the genes, then the name.

PHEX -> Shortening of the talar neck
NEK1, SHOX -> Shortening of the tibia
RBM8A -> Shoulder muscle hypoplasia
TPM2, CNR1, IL6, MIR29A -> Shoulder stiff
CSF2, LAMC2, CRP, IL1B, TNF -> Shunt infection
TNF -> Shwartzman Phenomenon
AKT1, BRAF -> Sialadenoma papilliferum
SLC17A5 -> Sialic storage disease
NEU1, CYP21A2, GLB1 -> Sialidase deficiency
NEU1, CHIT1, ATP8A2, MCOLN1, IL17F -> Sialidosis, type 2
AHSG, NR3C1, IGH, TNFSF13, AICDA -> Sialolithiasis
PNPLA6 -> Sick Building Syndrome
HCN4 -> Sick Sinus Syndrome 2, Autosomal Dominant
HBB -> Sickle Beta 0 Thalassemia
HMOX1 -> Sickle cell hepatopathy
APOL1, ALK, CST3, ACE, VCL -> Sickle cell nephropathy
PLXNA2, ANGPTL4 -> Sickle cell retinopathy
HBB -> Sickle cell-Hemoglobin O Arab disease
CRP, G6PD -> Sickle cell-beta^+^-thalassemia
G6PD, GSR, NHS, PGD -> Sickle cell-thalassemia disease
PHF8, FAM120C, WNK3 -> Siderius X-linked mental retardation syndrome
GRP, HSP90AA1, NMB, PCOS1 -> Sighing respiration
BCL2, MS4A1, KRT20 -> Sigmoid polyp
ACTB, CTNNB1 -> Signet-ring stromal tumor
G6PD -> Silent cerebral infarct
MTHFR -> Silent myocardial infarction
TSHR -> Silent thyroiditis
MYO5A, RAB27A, DSTYK, MLPH -> Silver-gray hair
KCNT1, RELN, LGI1, MICAL1 -> Simple Partial Seizures
CYP21A2 -> Simple Virilizing 21-Hydroxylase Deficiency
CYP1B1, FOXC1, TYR -> Simple buphthalmos
PCNA, TP53, HILPDA -> Simple cyst
TLR2 -> Simple diverticular disease of large intestine
FBN1, ADAMTSL4 -> Simple ectopia lentis
IGF1 -> Simple myopia
EPM2A, NHLRC1 -> Simple partial occipital seizures
IL6, TNF -> Simple pneumoconiosis
DHCR7, DYRK1A, GMNN, MCTP2, NECTIN4 -> Simple syndactyly of toes, first web space
PRNP -> Simultanapraxia
WDHD1 -> Single coronary artery
